P00048 PI3 kinase pathway
Homo sapiens, miEAA, miRWalk Pathways mature

microRNAs (152):
hsa-let-7a-5p hsa-let-7b hsa-let-7b-5p hsa-let-7c-5p hsa-let-7f-5p hsa-let-7g-5p hsa-miR-1-3p hsa-miR-100-5p hsa-miR-101-3p hsa-miR-103a-3p hsa-mir-106a hsa-miR-106a-5p hsa-mir-106b hsa-miR-106b-3p hsa-miR-106b-5p hsa-miR-107 hsa-miR-10a-5p hsa-miR-122-5p hsa-miR-1229-3p hsa-miR-124-3p hsa-miR-125a-5p hsa-miR-125b-5p hsa-miR-126-3p hsa-miR-128-3p hsa-miR-1296-5p
hsa-miR-130b-3p hsa-miR-132-3p hsa-miR-133a-3p hsa-miR-135a-5p hsa-miR-141-3p hsa-miR-142-3p hsa-miR-143-3p hsa-miR-144-3p hsa-miR-145-5p hsa-miR-146b-5p hsa-miR-148a-3p hsa-miR-148b-3p hsa-miR-149-3p hsa-miR-149-5p hsa-miR-152-3p hsa-miR-153-3p hsa-miR-155-5p hsa-miR-15a-5p hsa-miR-15b-5p hsa-miR-16-1-3p hsa-miR-16-5p hsa-miR-17-5p hsa-miR-181a-5p hsa-miR-181b-5p hsa-miR-181c-5p
hsa-miR-181d-5p hsa-miR-182-5p hsa-miR-183-5p hsa-miR-184 hsa-miR-185-5p hsa-miR-186-5p hsa-miR-18a-3p hsa-miR-18a-5p hsa-miR-192-5p hsa-miR-193b-3p hsa-miR-195-5p hsa-miR-196a-5p hsa-miR-197-3p hsa-miR-19a-3p hsa-miR-19b-1-5p hsa-miR-19b-3p hsa-miR-205-5p hsa-miR-206 hsa-miR-20a-5p hsa-miR-21-5p hsa-miR-214-3p hsa-miR-215-5p hsa-miR-216a-5p hsa-miR-217-5p hsa-miR-22-3p
hsa-miR-221-3p hsa-miR-222-3p hsa-miR-223-3p hsa-miR-23a-3p hsa-miR-23b-3p hsa-miR-24-3p hsa-miR-26a-5p hsa-miR-26b-5p hsa-miR-27a-3p hsa-miR-27b-3p hsa-miR-296-3p hsa-miR-296-5p hsa-miR-29a-3p hsa-miR-29b-3p hsa-miR-29c-3p hsa-miR-301a-3p hsa-miR-302a-3p hsa-miR-302b-3p hsa-miR-302c-3p hsa-miR-302d-3p hsa-miR-30a-5p hsa-miR-30c-5p hsa-miR-30d-5p hsa-miR-30e-5p hsa-miR-320a-3p
hsa-miR-324-3p hsa-miR-324-5p hsa-miR-326 hsa-miR-330-5p hsa-miR-331-3p hsa-miR-335-5p hsa-miR-338-3p hsa-miR-339-5p hsa-miR-340-3p hsa-miR-342-3p hsa-miR-346 hsa-miR-34a-5p hsa-miR-34b-3p hsa-miR-365a-3p hsa-miR-374a-5p hsa-miR-374b-5p hsa-miR-375-3p hsa-miR-376a-3p hsa-miR-378a-3p hsa-miR-423-3p hsa-miR-423-5p hsa-miR-424-5p hsa-miR-425-5p hsa-miR-433-3p hsa-miR-449a
hsa-miR-451a hsa-miR-455-3p hsa-miR-484 hsa-miR-494-3p hsa-miR-499a-5p hsa-miR-503-5p hsa-miR-504-5p hsa-miR-519a-3p hsa-miR-519c-3p hsa-miR-519d-3p hsa-miR-520b-3p hsa-miR-589-3p hsa-miR-615-3p hsa-miR-622 hsa-miR-671-5p hsa-miR-7-5p hsa-miR-708-5p hsa-miR-744-5p hsa-miR-877-3p hsa-miR-877-5p hsa-miR-9-5p hsa-miR-92a-3p hsa-miR-92b-3p hsa-miR-93-5p hsa-miR-935
hsa-miR-96-5p hsa-miR-98-5p
